Curated Gene Ontology annotations of one organism
Evidence codes: ISS sequence or structural similarity

mitochondrial inner membrane (cellular component, GO:0005743)
- MT-CYB (Cytochrome b): located in, ISS

Organism: Thomomys talpoides
